# cardiac vascular smooth muscle cell differentiation (GO:0060947)

Organism: Mus musculus
Source: miEAA, GO Annotations indirect mature

microRNAs (28):
mmu-miR-669c-3p, mmu-miR-7b-5p, mmu-miR-185-5p, mmu-miR-9-5p, mmu-miR-324-3p, mmu-miR-150-5p, mmu-let-7b-5p, mmu-miR-149-5p, mmu-miR-362-3p, mmu-miR-124-3p, mmu-miR-31-5p, mmu-miR-200a-3p, mmu-miR-133a-3p, mmu-miR-29a-3p, mmu-miR-690, mmu-miR-223-3p, mmu-miR-467f, mmu-miR-203-5p, mmu-miR-1264-3p, mmu-miR-329-3p, mmu-miR-680, mmu-miR-181a-5p, mmu-miR-466q, mmu-miR-466f-3p, mmu-miR-1a-3p,
mmu-miR-434-3p, mmu-miR-29b-1-5p, mmu-miR-125b-1-3p
